Organism: Homo sapiens
Source: Enrichr library Rummagene transcription factors
Set type: gene sets mined from supplementary tables of open-access papers
Resource: https://rummagene.com/

Genes (32):
ASF1B, BUB3, CCNA2, CDCA5, CENPK, DHFR, DHFR2, FAM111A, GMNN, H1-10, ITGB3BP, KIF20B, KIF23, KIFC1, LMNB1, MND1, NCAPG, NUF2, ORC6, PIMREG, PPIA, PTMA, RANBP1, RRM1, RTKN2,
SGO2, SIVA1, TACC3, TAGLN2, UBB, UBE2S, USP1

Set: PMC9052432-szac008 Suppl Supplementary Table s3.docx-8-MXD3 MXD3
Study: PMC9052432
